Organism: Homo sapiens
Source: Harmonizome dataset Pathway Commons Protein-Protein Interactions
Set type: interacting protein
Association: protein-protein associations from low-throughput or high-throughput protein-protein interaction data
Measurement: association by data aggregation

Genes (321):
AASDHPPT, ABRAXAS2, AFF4, AHCYL1, AHCYL2, AKAP1, AKAP11, ALKBH2, ANAPC7, ANKHD1, ANKRD17, ANKRD28, ANKRD52, APEH, ASXL1, ASXL2, ATG7, BABAM1, BABAM2, BAG2, BAG6, BAP1, BARD1, BRCC3, BUB3,
C11orf58, CAND1, CANX, CARS1, CBX1, CBX3, CCDC6, CCDC8, CCNT1, CCT2, CCT3, CCT4, CCT5, CCT6A, CCT7, CCT8, CDK9, CDKN2A, CEP152, CETN1, CETN2, CETN3, CHD4, CHEK1, CNN3,
COIL, COLGALT1, COPA, COPS4, CRKL, CSNK2A1, CSNK2B, CTTN, CUL7, CUL9, CWC15, DCAF16, DCAF4, DDX24, DDX41, DEPDC7, DHX30, DHX33, DICER1, DMWD, DNAJC9, DNMT1, DOCK7, ECT2, EEF2,
EIF4B, EIF6, EPB41L3, F7, FAF1, FANCI, FARSB, FBN2, FBXO3, FBXO38, FBXW8, FKBP5, FLNA, FOXK1, FOXK2, FTO, FTSJ3, GARS1, GFM1, GFM2, GMPS, GNAI1, GNAI2, GNAI3, GNB2,
GNB4, GNL2, GNL3, GNPAT, GPATCH4, GPHN, GPN3, GPS1, GRB2, GRIA3, GTF2I, GTPBP1, GTPBP2, GTPBP4, GYS1, H1-2, H2AX, H3-4, H4C6, HADHA, HAT1, HCFC1, HIRIP3, HIVEP1, HLTF,
HNRNPH3, HNRNPUL1, HOXB9, HOXC9, HSPA4, HSPA5, HSPH1, HUWE1, IFRD2, IPO4, IPO5, IPO7, IPO9, IRF5, IRS4, ITM2C, JMJD6, KDM1B, KIF3A, KRR1, KYNU, LARP7, LIN28B, LMNA, LRPAP1,
LRPPRC, LRRC1, LYAR, MAVS, MCM4, MCM5, MCM6, MCMBP, MDM2, MEPCE, MICU1, MLLT1, MPND, MRPL15, MRPL41, MRPL44, MRPL58, MRPL9, MRPS11, MRPS16, MRPS21, MRPS31, MTNR1B, NCBP1, NEDD8,
NPM1, NRDC, NUDCD1, NUDT16L1, NUP188, NUP85, NUP93, NUP98, OAS3, OGT, OLA1, PABPC4, PARK7, PARP1, PAWR, PDCD2, PDCD2L, PDIA6, PEX5, PI4KA, PIN1, PLOD3, PLS3, POLR2G, POP1,
PPIL4, PPP2R2C, PPP2R2D, PPP5C, PPP6R1, PPP6R2, PPP6R3, PRKACA, PRPF31, PSMA1, PSME3, PSME3IP1, PUF60, PWP2, PYCR3, RABGAP1, RAD54L2, RAE1, RANGAP1, RBBP7, RBX1, RGS3, RNF138, RNH1, RO60,
RPL5, RPN1, RPS3A, RPS6KA1, RRBP1, S100P, SART1, SCML2, SCRIB, SDE2, SHCBP1, SHPRH, SIRT1, SIRT7, SKP1, SLC38A12, SLC39A7, SLC5A3, SLX1B, SLX4, SMG5, SMG7, SNRNP70, SNRPA, SNX12,
SNX3, SPR, SRP68, SRRM2, SRXN1, STAM, STAT6, STIP1, STK25, STMN2, SULT1A1, SUMO2, TAF1, TBC1D4, TBL3, TCOF1, TCP1, TDRD12, TERF1, TERF2, TERF2IP, THOP1, TK1, TLE3, TOP1,
TP53, TP53BP1, TRAF1, TRAF6, TRIP12, TSLIG3A, TSPAN10, TSPYL4, TTC1, TTC9C, TTLL12, TUBB, TUBB2A, TUBB3, UBA5, UBA52, UBC, UBE2C, UBE2O, UBR5, UGP2, USP11, USP14, USP19, USP28,
USP36, USP44, USP49, USP7, UTP18, VPS29, VPS35, WDR3, WDR36, XPO7, YARS2, YBX1, YLPM1, YWHAG, YWHAQ, YWHAZ, ZFP91, ZNF207, ZNF282, ZNF579, ZNF622

Gene list: PPM1G
protein phosphatase, Mg2+/Mn2+ dependent, 1G. The protein encoded by this gene is a member of the PP2C family of Ser/Thr protein phosphatases. PP2C family members are known to be negative regulators of cell stress response pathways. This phosphatase is found to be responsible for the dephosphorylation of Pre-mRNA splicing factors, which is important for the formation of functional spliceosome. Studies of a similar gene in mice suggested a role of this phosphatase in regulating cell cycle progression. [provided by RefSeq, Apr 2010] (NCBI Entrez Gene Database, 5496)
Link: http://www.ncbi.nlm.nih.gov/gene/5496
